Organism: Homo sapiens
Source: Enrichr library Rummagene transcription factors
Set type: gene sets mined from supplementary tables of open-access papers
Resource: https://rummagene.com/

Genes (16):
BCL6 CBFB ETS1 ID1 KLF4 MAFB MXI1 NFYC PPARD PPARG PRDM1 RARA RARG SNAI3 SP1 ZBTB18

Set: PMC2810662-gb-2009-10-11-r121-S6.XLSX-Sheet2-STAT1 STAT1
Study: PMC2810662
